brain segmentation
Danio rerio, FishEnrichr library Phenotype GeneRIF

Set type: genes linked to the term through PubMed papers that mention both

Genes (11):
- ifitm5 (interferon induced transmembrane protein 5)
- gas2l3 (growth arrest specific 2 like 3)
- rac3b (Rac family small GTPase 3b)
- sgca (sarcoglycan, alpha)
- yy1a (YY1 transcription factor a)
- brd2a (bromodomain containing 2a)
- plk4 (polo-like kinase 4 (Drosophila))
- jmjd6 (jumonji domain containing 6, arginine demethylase and lysine hydroxylase)
- greb1 (growth regulating estrogen receptor binding 1)
- rfng (RFNG O-fucosylpeptide 3-beta-N-acetylglucosaminyltransferase)
- ifitm1 (interferon induced transmembrane protein 1)
